Exercise-induced Circadian Regulation
Mus musculus, miEAA, miRPathDB WikiPathways mature

microRNAs (2):
mmu-miR-155-5p, mmu-miR-339-3p
